# resistance to chemicals: increased (cerulenin)

Organism: Saccharomyces cerevisiae S288C
Source: Saccharomyces Genome Database phenotype annotations

Genes whose perturbation gives this phenotype (4):
- FAS2 (trifunctional fatty acid synthase subunit FAS2): gain of function, classical genetics, MIC is 360 uM compared to 4.5 uM for wild type cells PMID:8041367; gain of function, heterozygous diploid PMID:8041367; unspecified, classical genetics PMID:25787154
- GTR1 (Rag GTPase GTR1): activation, classical genetics PMID:37563253
- PDR5 (ATP-binding cassette multidrug transporter PDR5): reduction of function, classical genetics PMID:31757931
- YAP1 (DNA-binding transcription factor YAP1): gain of function, classical genetics PMID:10903515; overexpression, classical genetics PMID:10102370

Parent terms: is a resistance to chemicals: increased
